Organism: Homo sapiens
Source: miEAA, miRPathDB GO Biological process mature

microRNAs (1):
hsa-miR-935

microRNA set: telomere maintenance in response to DNA damage
